Organism: Homo sapiens
Source: Biocyc, Enrichment Map gene sets

Genes (1):
- GPHN (gephyrin)

Pathway: molybdenum cofactor biosynthesis
Identifier: PWY-8171
